# Rheaume et al.Nat Commun.21, Retina

Organism: Mus musculus
Source: CellMarker 2.0
Tissue: Retina
Condition: normal

Marker genes (8):
- Agmat (agmatinase): single-cell sequencing (PMID 30018341)
- Neto1 (neuropilin (NRP) and tolloid (TLL)-like 1): single-cell sequencing (PMID 30018341)
- Nxph4 (neurexophilin 4): single-cell sequencing (PMID 30018341)
- Fes (Fes proto-oncogene, tyrosine kinase): single-cell sequencing (PMID 30018341)
- Arhgap22 (Rho GTPase activating protein 22): single-cell sequencing (PMID 30018341)
- Zic2 (zinc finger protein of the cerebellum 2): single-cell sequencing (PMID 30018341)
- Gpx6 (glutathione peroxidase 6): single-cell sequencing (PMID 30018341)
- Serpinb12 (serine (or cysteine) peptidase inhibitor, clade B (ovalbumin), member 12): single-cell sequencing (PMID 30018341)

Cell Ontology: CL:0000740
Papers: Single cell transcriptome profiling of retinal ganglion cells identifies cellular subtypes. Nature communications 2018 (PMID 30018341)
